# L-dopa decarboxylase activator activity

Organism: Bos taurus
Source: Gene Ontology annotations
Aspect: molecular function
Evidence codes: IEA electronic annotation

Interacts with and increases L-dopa decarboxylase activity.

Genes annotated directly (1):
- PARK7 (Parkinsonism associated deglycase): enables, IEA

Identifier: GO:0036478
Synonyms: DDC activator activity
Parent terms: is a enzyme activator activity
